Organism: Mus musculus
Source: Gene Ontology annotations
Aspect: molecular function
Evidence codes: IEA electronic annotation

Genes annotated directly: enables, IEA (5):
Sirt2, Sirt5, Sirt3, Sirt4, Sirt7

Further genes annotated to more specific terms (2):
Sirt1, Sirt6

GO term: NAD-dependent protein lysine deacylase activity
Catalysis of the reaction: N6-acyl-L-lysyl-[protein] + NAD+ + H2O = 2''-O-acyl-ADP-D-ribose + nicotinamide + L-lysyl-[protein].
Identifier: GO:0141218
Parent terms: is a acyltransferase activity, transferring groups other than amino-acyl groups; is a catalytic activity, acting on a protein; is a deacylase activity
Child terms with annotated genes: NAD-dependent protein lysine deacetylase activity (7); protein-succinyllysine desuccinylase activity (2); protein-glutaryllysine deglutarylase activity (2); NAD-dependent protein-lysine depropionylase activity (2)
